Factor: RARA (retinoic acid receptor alpha) (part 4 of 8)
Species: Homo sapiens
Database: GTRD 20.06
Method: at least one ChIP-seq meta-cluster of the factor in the promoter, -1000 to +100 bp from the transcription start site

Bound genes, continued:
ENSG00000258620, ENSG00000258623, ENSG00000258627, ENSG00000258633, ENSG00000258636, ENSG00000258653, ENSG00000258655, ENSG00000258657, ENSG00000258658, ENSG00000258665, ENSG00000258671, ENSG00000258674, ENSG00000258675, ENSG00000258677, ENSG00000258690, ENSG00000258691, ENSG00000258704, ENSG00000258718, ENSG00000258728, ENSG00000258748, ENSG00000258752, ENSG00000258754, ENSG00000258759, ENSG00000258777, ENSG00000258785,
ENSG00000258790, ENSG00000258802, ENSG00000258814, ENSG00000258826, ENSG00000258881, ENSG00000258887, ENSG00000258897, ENSG00000258924, ENSG00000258957, ENSG00000258959, ENSG00000258967, ENSG00000258982, ENSG00000258999, ENSG00000259003, ENSG00000259010, ENSG00000259035, ENSG00000259053, ENSG00000259054, ENSG00000259060, ENSG00000259066, ENSG00000259080, ENSG00000259098, ENSG00000259115, ENSG00000259130, ENSG00000259132,
ENSG00000259155, ENSG00000259164, ENSG00000259171, ENSG00000259215, ENSG00000259235, ENSG00000259251, ENSG00000259273, ENSG00000259275, ENSG00000259280, ENSG00000259285, ENSG00000259316, ENSG00000259319, ENSG00000259341, ENSG00000259346, ENSG00000259347, ENSG00000259349, ENSG00000259353, ENSG00000259354, ENSG00000259363, ENSG00000259370, ENSG00000259374, ENSG00000259409, ENSG00000259424, ENSG00000259441, ENSG00000259461,
ENSG00000259467, ENSG00000259475, ENSG00000259498, ENSG00000259522, ENSG00000259546, ENSG00000259573, ENSG00000259577, ENSG00000259579, ENSG00000259586, ENSG00000259591, ENSG00000259595, ENSG00000259608, ENSG00000259609, ENSG00000259630, ENSG00000259641, ENSG00000259655, ENSG00000259685, ENSG00000259687, ENSG00000259699, ENSG00000259700, ENSG00000259707, ENSG00000259709, ENSG00000259712, ENSG00000259717, ENSG00000259738,
ENSG00000259750, ENSG00000259753, ENSG00000259774, ENSG00000259784, ENSG00000259788, ENSG00000259826, ENSG00000259827, ENSG00000259843, ENSG00000259863, ENSG00000259867, ENSG00000259910, ENSG00000259917, ENSG00000259923, ENSG00000259943, ENSG00000259953, ENSG00000259984, ENSG00000259996, ENSG00000260000, ENSG00000260005, ENSG00000260007, ENSG00000260018, ENSG00000260031, ENSG00000260057, ENSG00000260081, ENSG00000260093,
ENSG00000260101, ENSG00000260148, ENSG00000260156, ENSG00000260170, ENSG00000260209, ENSG00000260213, ENSG00000260219, ENSG00000260233, ENSG00000260249, ENSG00000260274, ENSG00000260281, ENSG00000260282, ENSG00000260285, ENSG00000260302, ENSG00000260338, ENSG00000260340, ENSG00000260342, ENSG00000260347, ENSG00000260352, ENSG00000260375, ENSG00000260382, ENSG00000260403, ENSG00000260404, ENSG00000260411, ENSG00000260420,
ENSG00000260430, ENSG00000260443, ENSG00000260455, ENSG00000260469, ENSG00000260475, ENSG00000260479, ENSG00000260493, ENSG00000260498, ENSG00000260519, ENSG00000260521, ENSG00000260526, ENSG00000260537, ENSG00000260565, ENSG00000260572, ENSG00000260584, ENSG00000260608, ENSG00000260618, ENSG00000260641, ENSG00000260643, ENSG00000260657, ENSG00000260669, ENSG00000260678, ENSG00000260688, ENSG00000260702, ENSG00000260714,
ENSG00000260729, ENSG00000260735, ENSG00000260742, ENSG00000260774, ENSG00000260778, ENSG00000260782, ENSG00000260795, ENSG00000260803, ENSG00000260806, ENSG00000260828, ENSG00000260851, ENSG00000260861, ENSG00000260874, ENSG00000260877, ENSG00000260892, ENSG00000260908, ENSG00000260910, ENSG00000260914, ENSG00000260927, ENSG00000260991, ENSG00000260992, ENSG00000261002, ENSG00000261029, ENSG00000261054, ENSG00000261067,
ENSG00000261071, ENSG00000261072, ENSG00000261094, ENSG00000261147, ENSG00000261197, ENSG00000261202, ENSG00000261208, ENSG00000261215, ENSG00000261220, ENSG00000261226, ENSG00000261235, ENSG00000261239, ENSG00000261242, ENSG00000261416, ENSG00000261420, ENSG00000261423, ENSG00000261427, ENSG00000261431, ENSG00000261437, ENSG00000261439, ENSG00000261459, ENSG00000261471, ENSG00000261485, ENSG00000261514, ENSG00000261549,
ENSG00000261553, ENSG00000261574, ENSG00000261575, ENSG00000261595, ENSG00000261637, ENSG00000261647, ENSG00000261691, ENSG00000261717, ENSG00000261804, ENSG00000261831, ENSG00000261832, ENSG00000261864, ENSG00000261882, ENSG00000261884, ENSG00000261886, ENSG00000262001, ENSG00000262031, ENSG00000262074, ENSG00000262099, ENSG00000262141, ENSG00000262294, ENSG00000262302, ENSG00000262304, ENSG00000262352, ENSG00000262402,
ENSG00000262481, ENSG00000262519, ENSG00000262583, ENSG00000262587, ENSG00000262633, ENSG00000262660, ENSG00000262670, ENSG00000262703, ENSG00000262728, ENSG00000262772, ENSG00000262801, ENSG00000262879, ENSG00000262903, ENSG00000262920, ENSG00000263020, ENSG00000263063, ENSG00000263082, ENSG00000263125, ENSG00000263146, ENSG00000263212, ENSG00000263219, ENSG00000263293, ENSG00000263300, ENSG00000263307, ENSG00000263312,
ENSG00000263343, ENSG00000263370, ENSG00000263551, ENSG00000263620, ENSG00000263627, ENSG00000263682, ENSG00000263709, ENSG00000263809, ENSG00000263884, ENSG00000263917, ENSG00000263934, ENSG00000264031, ENSG00000264070, ENSG00000264116, ENSG00000264148, ENSG00000264187, ENSG00000264289, ENSG00000264300, ENSG00000264404, ENSG00000264431, ENSG00000264458, ENSG00000264488, ENSG00000264527, ENSG00000264538, ENSG00000264545,
ENSG00000264589, ENSG00000264630, ENSG00000264668, ENSG00000264772, ENSG00000264914, ENSG00000264920, ENSG00000264970, ENSG00000265008, ENSG00000265028, ENSG00000265099, ENSG00000265125, ENSG00000265136, ENSG00000265257, ENSG00000265342, ENSG00000265451, ENSG00000265574, ENSG00000265690, ENSG00000265698, ENSG00000265758, ENSG00000265794, ENSG00000265799, ENSG00000265818, ENSG00000265888, ENSG00000266013, ENSG00000266036,
ENSG00000266117, ENSG00000266149, ENSG00000266202, ENSG00000266302, ENSG00000266304, ENSG00000266441, ENSG00000266501, ENSG00000266527, ENSG00000266561, ENSG00000266575, ENSG00000266718, ENSG00000266824, ENSG00000266865, ENSG00000266891, ENSG00000266904, ENSG00000266905, ENSG00000266913, ENSG00000266929, ENSG00000266933, ENSG00000266955, ENSG00000266969, ENSG00000266994, ENSG00000266997, ENSG00000267001, ENSG00000267002,
ENSG00000267036, ENSG00000267047, ENSG00000267048, ENSG00000267059, ENSG00000267084, ENSG00000267097, ENSG00000267110, ENSG00000267120, ENSG00000267121, ENSG00000267125, ENSG00000267140, ENSG00000267146, ENSG00000267147, ENSG00000267166, ENSG00000267173, ENSG00000267174, ENSG00000267179, ENSG00000267228, ENSG00000267239, ENSG00000267245, ENSG00000267261, ENSG00000267265, ENSG00000267278, ENSG00000267280, ENSG00000267282,
ENSG00000267299, ENSG00000267303, ENSG00000267314, ENSG00000267318, ENSG00000267321, ENSG00000267322, ENSG00000267325, ENSG00000267334, ENSG00000267340, ENSG00000267375, ENSG00000267385, ENSG00000267395, ENSG00000267396, ENSG00000267416, ENSG00000267436, ENSG00000267475, ENSG00000267477, ENSG00000267518, ENSG00000267519, ENSG00000267530, ENSG00000267532, ENSG00000267552, ENSG00000267581, ENSG00000267582, ENSG00000267592,
ENSG00000267598, ENSG00000267618, ENSG00000267640, ENSG00000267642, ENSG00000267648, ENSG00000267654, ENSG00000267662, ENSG00000267676, ENSG00000267681, ENSG00000267699, ENSG00000267737, ENSG00000267740, ENSG00000267750, ENSG00000267751, ENSG00000267764, ENSG00000267778, ENSG00000267779, ENSG00000267852, ENSG00000267858, ENSG00000267905, ENSG00000267952, ENSG00000267986, ENSG00000267990, ENSG00000268061, ENSG00000268107,
ENSG00000268133, ENSG00000268148, ENSG00000268149, ENSG00000268173, ENSG00000268186, ENSG00000268230, ENSG00000268266, ENSG00000268267, ENSG00000268364, ENSG00000268400, ENSG00000268434, ENSG00000268510, ENSG00000268595, ENSG00000268643, ENSG00000268744, ENSG00000268750, ENSG00000268790, ENSG00000268804, ENSG00000268849, ENSG00000268858, ENSG00000268864, ENSG00000268870, ENSG00000268889, ENSG00000269019, ENSG00000269026,
ENSG00000269038, ENSG00000269054, ENSG00000269095, ENSG00000269110, ENSG00000269139, ENSG00000269145, ENSG00000269154, ENSG00000269181, ENSG00000269242, ENSG00000269243, ENSG00000269303, ENSG00000269307, ENSG00000269388, ENSG00000269403, ENSG00000269469, ENSG00000269476, ENSG00000269514, ENSG00000269519, ENSG00000269590, ENSG00000269622, ENSG00000269646, ENSG00000269681, ENSG00000269749, ENSG00000269755, ENSG00000269811,
ENSG00000269859, ENSG00000269896, ENSG00000269921, ENSG00000269961, ENSG00000270024, ENSG00000270069, ENSG00000270090, ENSG00000270136, ENSG00000270160, ENSG00000270177, ENSG00000270243, ENSG00000270244, ENSG00000270252, ENSG00000270299, ENSG00000270316, ENSG00000270342, ENSG00000270344, ENSG00000270378, ENSG00000270405, ENSG00000270412, ENSG00000270419, ENSG00000270427, ENSG00000270507, ENSG00000270512, ENSG00000270532,
ENSG00000270562, ENSG00000270593, ENSG00000270604, ENSG00000270607, ENSG00000270610, ENSG00000270614, ENSG00000270666, ENSG00000270673, ENSG00000270694, ENSG00000270706, ENSG00000270754, ENSG00000270761, ENSG00000270775, ENSG00000270839, ENSG00000270859, ENSG00000270876, ENSG00000270954, ENSG00000270977, ENSG00000270980, ENSG00000270982, ENSG00000270996, ENSG00000271040, ENSG00000271042, ENSG00000271049, ENSG00000271071,
ENSG00000271086, ENSG00000271099, ENSG00000271119, ENSG00000271149, ENSG00000271180, ENSG00000271192, ENSG00000271200, ENSG00000271284, ENSG00000271309, ENSG00000271335, ENSG00000271340, ENSG00000271343, ENSG00000271361, ENSG00000271365, ENSG00000271380, ENSG00000271397, ENSG00000271399, ENSG00000271430, ENSG00000271443, ENSG00000271474, ENSG00000271495, ENSG00000271538, ENSG00000271576, ENSG00000271581, ENSG00000271596,
ENSG00000271727, ENSG00000271741, ENSG00000271784, ENSG00000271793, ENSG00000271849, ENSG00000271853, ENSG00000271855, ENSG00000271857, ENSG00000271880, ENSG00000271888, ENSG00000271918, ENSG00000271938, ENSG00000271949, ENSG00000271991, ENSG00000272057, ENSG00000272078, ENSG00000272081, ENSG00000272086, ENSG00000272104, ENSG00000272145, ENSG00000272146, ENSG00000272162, ENSG00000272172, ENSG00000272192, ENSG00000272195,
ENSG00000272205, ENSG00000272259, ENSG00000272269, ENSG00000272273, ENSG00000272274, ENSG00000272277, ENSG00000272282, ENSG00000272298, ENSG00000272384, ENSG00000272410, ENSG00000272438, ENSG00000272459, ENSG00000272476, ENSG00000272502, ENSG00000272523, ENSG00000272524, ENSG00000272556, ENSG00000272562, ENSG00000272617, ENSG00000272639, ENSG00000272645, ENSG00000272647, ENSG00000272657, ENSG00000272662, ENSG00000272663,
ENSG00000272677, ENSG00000272679, ENSG00000272692, ENSG00000272721, ENSG00000272734, ENSG00000272741, ENSG00000272752, ENSG00000272762, ENSG00000272772, ENSG00000272801, ENSG00000272822, ENSG00000272853, ENSG00000272869, ENSG00000272888, ENSG00000272894, ENSG00000272896, ENSG00000272916, ENSG00000272921, ENSG00000272931, ENSG00000272933, ENSG00000272969, ENSG00000272980, ENSG00000272994, ENSG00000273004, ENSG00000273015,
ENSG00000273025, ENSG00000273046, ENSG00000273047, ENSG00000273049, ENSG00000273062, ENSG00000273066, ENSG00000273084, ENSG00000273106, ENSG00000273129, ENSG00000273154, ENSG00000273155, ENSG00000273167, ENSG00000273171, ENSG00000273179, ENSG00000273184, ENSG00000273189, ENSG00000273217, ENSG00000273249, ENSG00000273259, ENSG00000273269, ENSG00000273270, ENSG00000273272, ENSG00000273291, ENSG00000273297, ENSG00000273331,
ENSG00000273340, ENSG00000273341, ENSG00000273345, ENSG00000273432, ENSG00000273433, ENSG00000273485, ENSG00000273537, ENSG00000273571, ENSG00000273596, ENSG00000273618, ENSG00000273621, ENSG00000273654, ENSG00000273674, ENSG00000273677, ENSG00000273701, ENSG00000273720, ENSG00000273724, ENSG00000273734, ENSG00000273784, ENSG00000273796, ENSG00000273812, ENSG00000273948, ENSG00000273961, ENSG00000273998, ENSG00000274051,
ENSG00000274086, ENSG00000274114, ENSG00000274167, ENSG00000274259, ENSG00000274310, ENSG00000274322, ENSG00000274326, ENSG00000274396, ENSG00000274430, ENSG00000274481, ENSG00000274594, ENSG00000274605, ENSG00000274760, ENSG00000274798, ENSG00000274864, ENSG00000274874, ENSG00000274915, ENSG00000274922, ENSG00000275017, ENSG00000275038, ENSG00000275161, ENSG00000275198, ENSG00000275294, ENSG00000275359, ENSG00000275372,
ENSG00000275386, ENSG00000275395, ENSG00000275419, ENSG00000275437, ENSG00000275468, ENSG00000275559, ENSG00000275613, ENSG00000275630, ENSG00000275634, ENSG00000275645, ENSG00000275646, ENSG00000275674, ENSG00000275688, ENSG00000275834, ENSG00000275871, ENSG00000275875, ENSG00000275942, ENSG00000275944, ENSG00000275981, ENSG00000276048, ENSG00000276074, ENSG00000276087, ENSG00000276089, ENSG00000276107, ENSG00000276116,
ENSG00000276141, ENSG00000276302, ENSG00000276386, ENSG00000276398, ENSG00000276418, ENSG00000276431, ENSG00000276470, ENSG00000276494, ENSG00000276496, ENSG00000276528, ENSG00000276576, ENSG00000276609, ENSG00000276670, ENSG00000276673, ENSG00000276680, ENSG00000276721, ENSG00000276771, ENSG00000276784, ENSG00000276805, ENSG00000276841, ENSG00000276949, ENSG00000276958, ENSG00000276991, ENSG00000277013, ENSG00000277072,
ENSG00000277108, ENSG00000277112, ENSG00000277119, ENSG00000277142, ENSG00000277192, ENSG00000277269, ENSG00000277349, ENSG00000277413, ENSG00000277427, ENSG00000277444, ENSG00000277460, ENSG00000277469, ENSG00000277496, ENSG00000277502, ENSG00000277511, ENSG00000277524, ENSG00000277553, ENSG00000277583, ENSG00000277599, ENSG00000277602, ENSG00000277611, ENSG00000277653, ENSG00000277694, ENSG00000277718, ENSG00000277752,
ENSG00000277782, ENSG00000277809, ENSG00000277828, ENSG00000277830, ENSG00000277878, ENSG00000277968, ENSG00000277986, ENSG00000278013, ENSG00000278020, ENSG00000278050, ENSG00000278077, ENSG00000278144, ENSG00000278234, ENSG00000278292, ENSG00000278324, ENSG00000278334, ENSG00000278400, ENSG00000278404, ENSG00000278498, ENSG00000278499, ENSG00000278802, ENSG00000278822, ENSG00000278905, ENSG00000278915, ENSG00000278918,
ENSG00000278922, ENSG00000278951, ENSG00000278952, ENSG00000278953, ENSG00000278979, ENSG00000278982, ENSG00000278987, ENSG00000278998, ENSG00000279021, ENSG00000279023, ENSG00000279040, ENSG00000279044, ENSG00000279048, ENSG00000279063, ENSG00000279067, ENSG00000279069, ENSG00000279086, ENSG00000279093, ENSG00000279114, ENSG00000279119, ENSG00000279136, ENSG00000279140, ENSG00000279142, ENSG00000279152, ENSG00000279160,
ENSG00000279161, ENSG00000279164, ENSG00000279172, ENSG00000279198, ENSG00000279212, ENSG00000279221, ENSG00000279227, ENSG00000279243, ENSG00000279257, ENSG00000279259, ENSG00000279268, ENSG00000279275, ENSG00000279283, ENSG00000279289, ENSG00000279296, ENSG00000279300, ENSG00000279306, ENSG00000279311, ENSG00000279320, ENSG00000279329, ENSG00000279362, ENSG00000279368, ENSG00000279369, ENSG00000279396, ENSG00000279397,
ENSG00000279407, ENSG00000279422, ENSG00000279423, ENSG00000279430, ENSG00000279431, ENSG00000279444, ENSG00000279446, ENSG00000279455, ENSG00000279459, ENSG00000279466, ENSG00000279488, ENSG00000279491, ENSG00000279495, ENSG00000279504, ENSG00000279520, ENSG00000279539, ENSG00000279546, ENSG00000279584, ENSG00000279591, ENSG00000279601, ENSG00000279602, ENSG00000279605, ENSG00000279609, ENSG00000279611, ENSG00000279613,
ENSG00000279617, ENSG00000279619, ENSG00000279631, ENSG00000279650, ENSG00000279656, ENSG00000279660, ENSG00000279663, ENSG00000279673, ENSG00000279689, ENSG00000279691, ENSG00000279692, ENSG00000279693, ENSG00000279699, ENSG00000279703, ENSG00000279708, ENSG00000279711, ENSG00000279719, ENSG00000279739, ENSG00000279742, ENSG00000279744, ENSG00000279753, ENSG00000279767, ENSG00000279771, ENSG00000279781, ENSG00000279799,
ENSG00000279803, ENSG00000279806, ENSG00000279809, ENSG00000279814, ENSG00000279827, ENSG00000279840, ENSG00000279845, ENSG00000279852, ENSG00000279859, ENSG00000279865, ENSG00000279877, ENSG00000279879, ENSG00000279883, ENSG00000279886, ENSG00000279892, ENSG00000279901, ENSG00000279905, ENSG00000279925, ENSG00000279930, ENSG00000279939, ENSG00000279959, ENSG00000279965, ENSG00000279971, ENSG00000279993, ENSG00000280017,
ENSG00000280028, ENSG00000280032, ENSG00000280040, ENSG00000280046, ENSG00000280057, ENSG00000280120, ENSG00000280121, ENSG00000280129, ENSG00000280138, ENSG00000280139, ENSG00000280151, ENSG00000280153, ENSG00000280155, ENSG00000280161, ENSG00000280163, ENSG00000280167, ENSG00000280177, ENSG00000280178, ENSG00000280182, ENSG00000280186, ENSG00000280187, ENSG00000280194, ENSG00000280211, ENSG00000280212, ENSG00000280215,
ENSG00000280221, ENSG00000280222, ENSG00000280233, ENSG00000280239, ENSG00000280248, ENSG00000280252, ENSG00000280254, ENSG00000280262, ENSG00000280265, ENSG00000280270, ENSG00000280277, ENSG00000280303, ENSG00000280310, ENSG00000280311, ENSG00000280326, ENSG00000280331, ENSG00000280352, ENSG00000280354, ENSG00000280355, ENSG00000280357, ENSG00000280359, ENSG00000280364, ENSG00000280367, ENSG00000280407, ENSG00000280414,
ENSG00000280417, ENSG00000280426, ENSG00000280440, ENSG00000280530, ENSG00000280560, ENSG00000280571, ENSG00000280603, ENSG00000280607, ENSG00000280671, ENSG00000280717, ENSG00000280734, ENSG00000280778, ENSG00000280852, ENSG00000280890, ENSG00000280893, ENSG00000280916, ENSG00000280968, ENSG00000280987, ENSG00000281010, ENSG00000281126, ENSG00000281162, ENSG00000281182, ENSG00000281273, ENSG00000281311, ENSG00000281348,
ENSG00000281359, ENSG00000281490, ENSG00000281501, ENSG00000281641, ENSG00000281741, ENSG00000281808, ENSG00000281880, ENSG00000281881, ENSG00000281938, ENSG00000282199, ENSG00000282206, ENSG00000282278, ENSG00000282413, ENSG00000282502, ENSG00000282527, ENSG00000282682, ENSG00000282718, ENSG00000282804, ENSG00000282827, ENSG00000282836, ENSG00000282840, ENSG00000282870, ENSG00000282907, ENSG00000282933, ENSG00000282940,
ENSG00000282950, ENSG00000282975, ENSG00000282988, ENSG00000282996, ENSG00000283023, ENSG00000283084, ENSG00000283138, ENSG00000283142, ENSG00000283143, ENSG00000283156, ENSG00000283162, ENSG00000283189, ENSG00000283196, ENSG00000283208, ENSG00000283219, ENSG00000283224, ENSG00000283233, ENSG00000283234, ENSG00000283245, ENSG00000283266, ENSG00000283269, ENSG00000283299, ENSG00000283321, ENSG00000283332, ENSG00000283352,
ENSG00000283396, ENSG00000283403, ENSG00000283411, ENSG00000283422, ENSG00000283430, ENSG00000283515, ENSG00000283528, ENSG00000283529, ENSG00000283549, ENSG00000283563, ENSG00000283580, ENSG00000283586, ENSG00000283590, ENSG00000283619, ENSG00000283635, ENTPD1, ENTPD1-AS1, ENTPD2, ENTPD3-AS1, ENTPD4, ENTPD5, ENTPD6, ENTPD7, ENTPD8, ENTR1,
ENTREP2, ENTREP3, ENY2, EOGT, EOLA1, EOLA1-DT, EOLA2, EOLA2-DT, EOMES, EP300, EP300-AS1, EP400, EP400P1, EPAS1, EPB41, EPB41L1, EPB41L2, EPB41L3, EPB41L4A, EPB41L4B, EPB41L5, EPB42, EPC1, EPC1-AS1, EPC2,
EPCAM, EPCIP, EPCIP-AS1, EPDR1, EPG5, EPHA1, EPHA1-AS1, EPHA2, EPHA3, EPHA4, EPHA5, EPHA5-AS1, EPHA6, EPHA7, EPHB1, EPHB2, EPHB3, EPHB4, EPHB6, EPHX1, EPHX2, EPHX3, EPM2A, EPM2A-DT, EPM2AIP1,
EPN1, EPN2, EPN2-AS1, EPN3, EPO, EPOR, EPPK1, EPRS1, EPS15, EPS15-AS1, EPS15L1, EPS8, EPS8L1, EPS8L2, ERAL1, ERAP1, ERAP2, ERBB2, ERBB3, ERBIN, ERC1, ERC2, ERCC1, ERCC2, ERCC3,
ERCC4, ERCC5, ERCC6, ERCC6L, ERCC6L2, ERCC6L2-AS1, ERCC8, ERF, ERFE, ERG, ERG28, ERGIC1, ERGIC2, ERGIC3, ERH, ERI1, ERI2, ERI3, ERICH1, ERICH6, ERICH6-AS1, ERLEC1, ERLIN1, ERLIN2, ERLN,
ERMAP, ERMARD, ERMP1, ERN1, ERN2, ERO1A, ERO1B, ERP27, ERP29, ERP44, ERRFI1, ERV3-1, ERVFRD-1, ERVH48-1, ERVK3-1, ESAM, ESAM-AS1, ESCO1, ESCO2, ESD, ESF1, ESPL1, ESPN, ESPNL, ESR1,
ESR2, ESRP1, ESRP2, ESRRA, ESRRB, ESRRG, ESS2, ESYT1, ESYT2, ESYT3, ETAA1, ETF1, ETFA, ETFB, ETFBKMT, ETFDH, ETFRF1, ETHE1, ETNK1, ETNK1-DT, ETNK2, ETNPPL, ETS1, ETS2, ETV1,
ETV2, ETV3, ETV4, ETV5, ETV6, ETV7, EVA1A, EVA1A-AS, EVA1B, EVC, EVI5, EVI5L, EVL, EVPL, EVPLL, EWSAT1, EWSR1, EXD1, EXD2, EXD3, EXO1, EXO5, EXOC1, EXOC2, EXOC3,
EXOC3L1, EXOC3L4, EXOC4, EXOC5, EXOC5P1, EXOC6, EXOC6B, EXOC7, EXOC8, EXOG, EXOSC1, EXOSC10, EXOSC2, EXOSC3, EXOSC4, EXOSC5, EXOSC6, EXOSC7, EXOSC8, EXOSC8P1, EXOSC9, EXPH5, EXT1, EXT2, EXTL1,
EXTL2, EXTL3, EXTL3-AS1, EYA1, EYA2, EYA3, EYS, EZH1, EZH2, EZR, F10, F11, F11R, F12, F13B, F2, F2R, F2RL3, F3, F5, F7, F8, FA2H, FAABTP, FAAH,
FAAH2, FAAP100, FAAP20, FAAP24, FABP1, FABP3, FABP5, FABP5P3, FABP6, FABP7, FADD, FADS1, FADS2, FADS3, FAF1, FAF2, FAH, FAHD1, FAHD2A, FAIM, FALEC, FAM107B, FAM110A, FAM110B, FAM110C,
FAM111A, FAM111A-DT, FAM111B, FAM114A1, FAM114A2, FAM117A, FAM117B, FAM120A, FAM120AOS, FAM120B, FAM120C, FAM124A, FAM131A, FAM131B, FAM131B-AS2, FAM133B, FAM135A, FAM135A-AS1, FAM135B, FAM13A, FAM13B, FAM13C, FAM149A, FAM149B1, FAM149DP,
FAM151B, FAM151B-DT, FAM156A, FAM161A, FAM161B, FAM162A, FAM163B, FAM167A, FAM168A, FAM168B, FAM169A, FAM171A2, FAM174A-DT, FAM174B, FAM174C, FAM178B, FAM181A, FAM181A-AS1, FAM184A, FAM185A, FAM186A, FAM187A, FAM193A, FAM193B, FAM199X,
FAM204A, FAM20A, FAM20B, FAM20C, FAM216A, FAM217A, FAM217B, FAM218A, FAM219A, FAM219B, FAM21EP, FAM220A, FAM221A, FAM221B, FAM222A, FAM222A-AS1, FAM222B, FAM227A, FAM227B, FAM228A, FAM228B, FAM229A, FAM229B, FAM230B, FAM234A,
FAM234B, FAM237A, FAM240C, FAM241A, FAM24B, FAM27C, FAM32A, FAM3A, FAM3B, FAM3C, FAM3D, FAM43A, FAM43B, FAM47E, FAM47E-STBD1, FAM50A, FAM50B, FAM53A, FAM53B, FAM66B, FAM66C, FAM76A, FAM76B, FAM78A, FAM81A,
FAM86B1, FAM86B2, FAM86B3P, FAM86C1P, FAM86C2P, FAM86DP, FAM86EP, FAM86FP, FAM86GP, FAM86HP, FAM86JP, FAM86KP, FAM86MP, FAM87A, FAM87B, FAM89A, FAM89B, FAM8A1, FAM90A26, FAM91A1, FAM9A, FAN1, FANCA, FANCB, FANCD2,
FANCD2OS, FANCD2P2, FANCE, FANCG, FANCI, FANCL, FANCM, FANK1, FAP, FAR1, FAR2, FARP1, FARP2, FARS2, FARS2-AS2, FARSA, FARSB, FAS, FASLG, FASN, FASTK, FASTKD1, FASTKD2, FASTKD3, FASTKD4,
FASTKD5, FAT1, FAT3, FAU, FAUP4, FAXDC2, FBF1, FBH1, FBL, FBLIM1, FBLL1, FBLN1, FBLN5, FBLN7, FBN1, FBN1-DT, FBN2, FBN3, FBP1, FBRS, FBRSL1, FBXL12, FBXL13, FBXL14, FBXL15,
FBXL16, FBXL17, FBXL18, FBXL19, FBXL19-AS1, FBXL2, FBXL20, FBXL3, FBXL4, FBXL5, FBXL6, FBXL8, FBXL9P, FBXO10, FBXO11, FBXO15, FBXO16, FBXO17, FBXO2, FBXO21, FBXO22, FBXO24, FBXO25, FBXO27, FBXO28,
FBXO3, FBXO30, FBXO31, FBXO32, FBXO33, FBXO34, FBXO34-AS1, FBXO36, FBXO38, FBXO4, FBXO41, FBXO42, FBXO43, FBXO44, FBXO45, FBXO46, FBXO48, FBXO5, FBXO6, FBXO7, FBXO9, FBXW11, FBXW2, FBXW4, FBXW4P1,
FBXW5, FBXW7, FBXW8, FBXW9, FCER1G, FCGR2A, FCGRT, FCHO1, FCHO2, FCHSD1, FCHSD2, FCMR, FCN1, FCRL1, FCRL6, FCRLA, FCRLB, FCSK, FDFT1, FDPS, FDPSP4, FDX1, FDX2, FDXACB1, FDXR,
FECH, FEM1A, FEM1B, FEN1, FENDRR, FER, FER1L4, FER1L6-AS1, FERD3L, FERMT1, FERMT2, FERMT3, FES, FEV, FEZ2, FFAR2, FFAR3, FGA, FGB, FGD2, FGD3, FGD4, FGD5-AS1, FGD6, FGF10,
FGF11, FGF12-AS2, FGF13, FGF14, FGF14-AS2, FGF14-IT1, FGF16, FGF17, FGF18, FGF19, FGF8, FGF9, FGFBP2, FGFR1, FGFR1OP2, FGFR2, FGFR3, FGFR3P6, FGFR4, FGFRL1, FGG, FGGY, FGL1, FGR, FH,
FHAD1, FHAD1-AS1, FHDC1, FHIP1A, FHIP1A-DT, FHIP1B, FHIP2A, FHIP2B, FHIT, FHL1, FHL1P1, FHL2, FHL3, FHOD1, FIBCD1, FIBP, FICD, FIG4, FIGN, FIGNL1, FIGNL2-DT, FILIP1, FILIP1L, FIP1L1, FIRRE,
FIRRM, FIS1, FITM1, FITM2, FIZ1, FJX1, FKBP10, FKBP11, FKBP14, FKBP15, FKBP1A, FKBP1B, FKBP2, FKBP3, FKBP4, FKBP5, FKBP7, FKBP8, FKBPL, FKRP, FKTN, FKTN-AS1, FLAD1, FLCN, FLG-AS1,
FLI1, FLII, FLJ12825, FLJ13224, FLJ30679, FLJ33534, FLJ38576, FLJ46284, FLNA, FLNB, FLNC-AS1, FLOT1, FLOT2, FLRT2, FLRT2-AS1, FLRT3, FLT3, FLT3LG, FLVCR1, FLVCR1-DT, FLVCR2, FLYWCH1, FLYWCH1P1, FLYWCH2, FMC1,
FMC1-LUC7L2, FMN1, FMN2, FMNL1, FMNL1-AS1, FMNL2, FMNL3, FMO2, FMO5, FMO9P, FMR1, FMR1-AS1, FN1, FN3K, FN3KRP, FNBP1, FNBP1L, FNBP4, FNDC11, FNDC3A, FNDC3B, FNDC5, FNIP1, FNIP2, FNTA,
FNTB, FO393419.2, FO704657.1, FOCAD, FOCAD-AS1, FOLH1, FOLR2, FOS, FOSB, FOSL1, FOSL2, FOXA1, FOXA2, FOXA3, FOXB1, FOXC1, FOXD1, FOXD3-AS1, FOXF1, FOXG1, FOXI1, FOXI2, FOXJ1, FOXJ2, FOXJ3,
FOXK1, FOXK2, FOXL1, FOXL2, FOXL2NB, FOXM1, FOXN2, FOXN3, FOXN3-AS1, FOXN4, FOXO1, FOXO1B, FOXO3, FOXO3B, FOXO4, FOXP1, FOXP2, FOXP3, FOXP4, FOXP4-AS1, FOXQ1, FOXRED1, FOXRED2, FP325332.1, FP565171.1,
FPGS, FPGT, FPGT-TNNI3K, FPR1, FRA10AC1, FRAS1, FRAT1, FRAT2, FREM1, FREM2, FREM3, FREY1, FRG1, FRG1-DT, FRG1BP, FRG1CP, FRG1HP, FRK, FRMD1, FRMD3, FRMD3-AS1, FRMD4A, FRMD4B, FRMD5, FRMD6,
FRMD6-AS1, FRMD8, FRMPD1, FRMPD4, FRRS1, FRS2, FRS3, FRY, FRYL, FSAF1, FSCN1, FSCN2, FSCN3, FSD1, FSD1L, FSD2, FSIP1, FSIP2, FST, FSTL1, FSTL3, FSTL4, FTCD, FTCDNL1, FTH1,
FTH1P6, FTL, FTO, FTSJ1, FTSJ3, FTX, FUBP1, FUBP3, FUCA1, FUCA2, FUNDC1, FUNDC2, FUOM, FURIN, FUS, FUT4, FUT5, FUT6, FUT7, FUT8, FUZ, FXN, FXNP2, FXR1, FXR2,
FXYD1, FXYD2, FXYD3, FXYD5, FXYD6, FXYD6-AS1, FYB1, FYCO1, FYN, FYRD1, FYTTD1, FZD1, FZD10, FZD10-AS1, FZD2, FZD3, FZD4, FZD4-DT, FZD5, FZD6, FZD7, FZD9, FZR1, G0S2, G2E3,
G3BP1, G3BP2, G6PC1, G6PC3, G6PD, GAA, GAB1, GAB2, GAB3, GABARAP, GABARAPL1, GABARAPL2, GABBR1, GABBR2, GABPA, GABPB1, GABPB2, GABRA1, GABRA2, GABRA4, GABRB1, GABRB2, GABRB3, GABRD, GABRE,
GABRP, GABRQ, GACAT2, GAD1, GAD2, GADD45A, GADD45B, GADD45G, GADD45GIP1, GAK, GAL3ST1, GAL3ST2, GALC, GALE, GALK1, GALK2, GALM, GALNS, GALNT1, GALNT10, GALNT11, GALNT12, GALNT14, GALNT17, GALNT18,
GALNT2, GALNT3, GALNT4, GALNT6, GALNT7, GALNT7-DT, GALNT9, GALP, GALR2, GALT, GAMT, GAN, GANAB, GANC, GAPDH, GAPDHP53, GAPT, GAPVD1, GAR1, GAR1-DT, GAREM1, GARIN5A, GARIN5B, GARNL3, GARRE1,
GARS1, GART, GAS1, GAS2, GAS2L1, GAS2L3, GAS5, GAS6, GAS6-DT, GAS7, GASK1A, GASK1B, GASK1B-AS1, GATA2, GATA3, GATA3-AS1, GATA4, GATA5, GATA6, GATA6-AS1, GATAD1, GATAD2A, GATAD2B, GATB, GATC,
GATD1, GATD1-DT, GATD3, GATM, GBA1, GBA1LP, GBA2, GBA3, GBF1, GBGT1, GBX1, GBX2, GBX2-AS1, GCA, GCAT, GCAWKR, GCC1, GCC2, GCC2-AS1, GCDH, GCFC2, GCGR, GCH1, GCHFR, GCK
